Organism: Mus musculus
Source: Enrichr library Azimuth 2023
Set type: marker genes of a cell type
Resource: https://azimuth.hubmapconsortium.org/

Genes (9):
Cpa6, Kctd16, Nfia, Chgb, Garnl3, Chrm3, Zfpm2, Dscaml1, Kcnj6

Set: Mouse Motor Cortex-cluster-Cpa6+ Layer 6 Glutamatergic Neuron, Corticothalamic-Projecting
